# peptide deformylase activity

Organism: Xenopus laevis
Source: Gene Ontology annotations
Aspect: molecular function
Evidence codes: IEA electronic annotation

Catalysis of the reaction: formyl-L-methionyl peptide + H2O = formate + methionyl peptide.

Genes annotated directly (1):
- pdf.S (peptide deformylase, mitochondrial S homeolog): enables, IEA

Identifier: GO:0042586
Parent terms: is a hydrolase activity, acting on carbon-nitrogen (but not peptide) bonds, in linear amides
